LOC134466
Homo sapiens, LncTarD

Positively regulated targets (1):
- TAC1 (tachykinin precursor 1): Endometrial cancer, DNA methylation, cancer progression(+); PMID 30485833
